Organism: Gallus gallus
Source: Gene Ontology annotations
Aspect: biological process
Evidence codes: IEA electronic annotation

Genes annotated directly (1):
- ABCA3 (ATP binding cassette subfamily A member 3): involved in, IEA

Further genes annotated to more specific terms (2):
- SCARB1 (scavenger receptor class B member 1)
- ACSL3 (acyl-CoA synthetase long chain family member 3)

GO term: regulation of phosphatidylcholine metabolic process
Any process that modulates the frequency, rate or extent of phosphatidylcholine metabolic process.
Identifier: GO:0150172
Parent terms: is a regulation of phospholipid metabolic process
Regulates: regulates phosphatidylcholine metabolic process
Child terms with annotated genes: regulation of phosphatidylcholine catabolic process (1); regulation of phosphatidylcholine biosynthetic process (1)
